GO term: cellular response to catecholamine stimulus
Species: Homo sapiens
Database: Gene Ontology annotations
Description: Any process that results in a change in state or activity of a cell (in terms of movement, secretion, enzyme production, gene expression, etc.) as a result of a catecholamine stimulus. A catecholamine is any of a group of biogenic amines that includes 4-(2-aminoethyl)pyrocatechol [4-(2-aminoethyl)benzene-1,2-diol] and derivatives formed by substitution.
Identifier: GO:0071870
Parent terms: is a cellular response to monoamine stimulus; is a response to catecholamine; is a cellular response to oxygen-containing compound
Child terms with annotated genes: cellular response to norepinephrine stimulus (4); cellular response to dopamine (42)
Aspect: biological process
Evidence codes: IDA direct assay; IEA electronic annotation; ISS sequence or structural similarity

Genes annotated directly (7):
- ADCY6 (adenylate cyclase 6): involved in, IDA PMID:18403039
- DRD1 (dopamine receptor D1): involved in, IDA PMID:18403039
- DRD5 (dopamine receptor D5): involved in, IDA PMID:18403039
- GNAS (GNAS complex locus): involved in, ISS
- GNB1 (G protein subunit beta 1): involved in, ISS
- GNG2 (G protein subunit gamma 2): involved in, ISS
- NR4A3 (nuclear receptor subfamily 4 group A member 3): involved in, ISS; IEA

Further genes annotated to more specific terms (40):
ABL1 AKT1 APLP1 APP ARRB2 DRD2 DRD3 DRD4 FLNA GNA11 GNA14 GNAI1 GNAL GNAO1 GNB5 GSK3A GSK3B HTR1A HTR2A HTR2B HTR2C HTR3A HTR3B HTR3C HTR3D
HTR3E HTR4 HTR6 HTR7 LRRK2 MIR17 PRKD1 PRKN PTGER1 RGS9 SIN3A SLC1A1 SLC6A4 SULT1A3 TGM2
